Organism: Homo sapiens
Source: Harmonizome dataset Reactome Pathways 2024
Set type: pathway
Association: protein-pathway associations from curated pathways
Measurement: association by literature curation

Genes (145):
ARPC1A, TF, COPS7A, CHRM2, TOR1A, NECAP2, TGFA, OCRL, NECAP1, AVP, ARPC5, AP2A2, GRK2, PIP5K1C, CFTR, TGOLN2, UBA52, KIAA0319, AREG, M6PR, IGF2R, CTTN, ACTG1, COPS8, FNBP1,
DNM3, ACTB, DNM2, EPN2, LRP2, CLTC, AP2M1, GRB2, UBQLN1, DNAJC6, HIP1R, SYNJ2, SYNJ1, COPS3, EGFR, TRIP10, APOB, COPS5, COPS7B, PIK3C2A, COPS6, SNAP91, COPS2, SYT9, AP2B1,
CD3G, SH3GL2, VAMP2, RAB5B, STON2, STAM, VAMP4, STON1, EGF, TOR1B, IL7R, ARF6, ARRB2, UBB, VAMP7, SYT1, TACR1, CLTB, CLTCL1, COPS4, GRK3, LDLRAP1, STAM2, RAB5A, GAPVD1,
ADRB2, AMPH, UBC, SLC18A3, EPGN, RAB5C, SH3KBP1, ARPC4, AP2S1, GAK, EPS15, DVL2, ACTR2, CD3D, SYT2, CD4, ARFGAP1, BIN1, AP2A1, EREG, RPS27A, REPS1, VAMP3, DAB2, NEDD8,
WASL, HIP1, ARRB1, ITSN2, EPS15L1, SLC2A8, HGS, SGIP1, SNX9, AVPR2, LDLR, EPN1, ITSN1, VAMP8, FCHO2, PACSIN2, PICALM, WNT5A, FNBP1L, SNX18, ARPC2, GPS1, SH3GL3, SYT8, SH3GL1,
BTC, TFRC, PACSIN1, CLTA, CBL, FCHO1, SCARB2, FZD4, PACSIN3, UBQLN2, SYT11, DNM1, AGTR1, ACTR3, AAK1, HSPA8, HBEGF, REPS2, AGFG1, ARPC3

Set: Clathrin-mediated endocytosis
An endocytosis process that begins when material is taken up into clathrin-coated pits, which then pinch off to form clathrin-coated endocytic vesicles. (Gene Ontology, GO_0072583)
Link: https://reactome.org/PathwayBrowser/#/R-HSA-8856828
